# PMC2975490__F1

Organism: Homo sapiens
Source: Harmonizome dataset PFOCR Pathway Figure Associations 2024
Set type: pathway
Association: protein-pathway associations extracted from figures in published literature
Measurement: association by literature curation

Wnt-Related Molecules and Signaling Pathway Equilibrium in Hematopoiesis (Pathway Figure Optical Character Recognition, )

Genes (7):
- RHO (rhodopsin)
- ROR2 (ROR family WNT receptor 2)
- CTNNB1 (catenin beta 1)
- LRP5 (LDL receptor related protein 5)
- APC (APC regulator of Wnt signaling pathway)
- NLK (nemo like kinase)
- LRP6 (LDL receptor related protein 6)

Study: PMC2975490
Link: https://pfocr.wikipathways.org/figures/PMC2975490__F1.html
